# Clopidogrel Metabolism Pathway

Organism: Rattus norvegicus
Source: PathWhiz, Enrichment Map gene sets
Note: members projected from human orthologs

Genes (7):
Abcb1a, Cyp1a2, Cyp2b2, Cyp2c11, Cyp3a73, P2ry12, Pon1

Identifier: PW000586
